# epidermal growth factor receptor ligand maturation

Organism: Gallus gallus
Source: Gene Ontology annotations
Aspect: biological process
Evidence codes: IEA electronic annotation

Any process leading to the attainment of the full functional capacity of a ligand for an epidermal growth factor receptor. The ligand is functional when it can bind to and activate an epidermal growth factor receptor.

Genes annotated directly (1):
- ADAM10 (ADAM metallopeptidase domain 10): involved in, IEA

Identifier: GO:0038004
Synonyms: EGFR ligand maturation
Parent terms: is a peptide hormone processing
